PFOCR Pathway Figure Associations 2024
Organism: Homo sapiens
Source: Harmonizome
Sets of genes/proteins extracted from pathway figures in research publications using optical character recognition, updated for 2024

LRP4, LRP5, LRP6, PTH, WNT10B (PMC2926258__F3; Schematic representation of the role of T cells in the mechanism by which intermittent PTH treatment stimulates bone formation (Pathway Figure Optical Character Recognition, ))
CFTR, FTL, NLRP3 (PMC11127239__F2; Cytotoxic effects of deoxynivalenol (DON) and mechanisms of diarrhea induction (Pathway Figure Optical Character Recognition, ))
BAX, CASP1, CASP3, NLRP3, NQO1, TRAF6 (PMC11273248__F1; Flavonoid compounds exerting protective effects against brain injury after ICH (Pathway Figure Optical Character Recognition, ))
KEAP1 (PMC2679427__F3; Proposed Nrf2-ARE signaling pathway (Pathway Figure Optical Character Recognition, ))
NFATC1, TRADD, TRAF2 (PMC10034056__F1; Effect of Bifidobacterium on osteoclasts: TNFA/NFKB inflammatory signal pathway-mediated mechanism (Pathway Figure Optical Character Recognition, ))
APC, LRP5, LRP6 (PMC2895628__F5; Mode of miRNAs that regulate adipogenesis by modulating the canonical Wnt/Beta-catenin signaling pathway (Pathway Figure Optical Character Recognition, ))
ARC, BDNF, MTOR (PMC2923204__F2; Post-synaptic BDNF-TrkB Signaling in Synapse Maturation, Plasticity and Disease (Pathway Figure Optical Character Recognition, ))
IRF3, IRF7, TLR2 (PMC2634968__F2; Identification of Potential Pathway Mediation Targets in Toll-like Receptor Signaling. (Pathway Figure Optical Character Recognition, ))
CYP27A1, CYP7A1, CYP8B1 (PMC2836046__F7; Proposal of the regulatory loop of miR-24, miR-34a, and HNF4A in bile acid synthesis (Pathway Figure Optical Character Recognition, ))
CDH1, IL33, MBP, TNF (PMC10888344__F9; Molecular mechanism that drives the positive impact of CSE in OVA-induced AR mouse model (Pathway Figure Optical Character Recognition, ))
ATF4, KEAP1, XBP1 (PMC10377020__F1; ER Stress, the Unfolded Protein Response and Osteoclastogenesis: A Review (Pathway Figure Optical Character Recognition, ))
GRB2, SOCS1, SOCS3, STAT3 (PMC1860037__F1; Role of interleukin 6 in a murine model of Crohn's ileitis: are cytokine/anticytokine strategies the future for IBD therapies? (Pathway Figure Optical Character Recognition, ))
BMP7, LIMK1, RHO (PMC2064427__F10; Schematic diagram illustrating the signaling mechanisms that control the bidirectional responses of the growth cone to BMP7 gradients (Pathway Figure Optical Character Recognition, ))
CUL2, RBX1, TGFA, VHL (PMC2768039__F2; Genetic Basis for Kidney Cancer. (Pathway Figure Optical Character Recognition, ))
BMP2, RUNX2, S100A9 (PMC11294427__F3; The S100A9‐receptor for advanced glycation end products (RAGE) signalling pathway in cardiovascular disease (Pathway Figure Optical Character Recognition, ))
EGFR, ERBB2, ERBB3, ERBB4, GRB2, PTEN (PMC2822937__F7; Downstream effectors of the ErbB receptor signalling pathway (Pathway Figure Optical Character Recognition, ))
GPX4, SLC3A2, SLC7A11 (PMC10523725__F7; Gut metabolite 3-hydroxyphenylacetic acid rejuvenates spermatogenic dysfunction in aged mice through GPX4-mediated ferroptosis (Pathway Figure Optical Character Recognition, ))
ENO1, G6PD, HK2, LDHA, OGT, PCK2 (PMC10041388__F1; Metabolic reprogramming in cancer: Mechanisms and therapeutics (Pathway Figure Optical Character Recognition, ))
IK, NQO1, SMAD2, SMAD3, SMAD4, TAB1 (PMC11043957__F2; Nrf-2 and signaling pathways (Pathway Figure Optical Character Recognition, ))
EGFR, GRB2, HBEGF (PMC1550314__F1; Ras activation in response to phorbol ester proceeds independently of the EGFR via an unconventional nucleotide-exchange factor system in COS-7 cells (Pathway Figure Optical Character Recognition, ))
ASMT, CAND2, CAT, COMT, PRX (PMC10216109__F2; Melatonin antioxidant properties and tryptophan metabolic pathway (Pathway Figure Optical Character Recognition, ))
BAD, BID, DIABLO (PMC1767116__F3; Mitochondrial death signalling pathways (Pathway Figure Optical Character Recognition, ))
TF, TLR2, TLR4 (PMC10454115__F4; Mechanisms of Pi, Tf, Td, and Cr in AS (Pathway Figure Optical Character Recognition, ))
BAD, BCL2, CTNNB1, KDR, SRC (PMC2660327__F2; Network analysis using Ingenuity pathway analysis (IPA) software (Pathway Figure Optical Character Recognition, ))
CTNNB1, MMP9, NFATC1, SP2 (PMC10917964__F3; Schematic diagram illustrating the promotion of bone formation by incorporating Sr2+ on the surface of titanium-based materials (Pathway Figure Optical Character Recognition, ))
IFNAR1, IFNAR2, JAK1, STAT1, STAT2, TYK2 (PMC2715971__F2; Interaction between insulin and interferon-alfa signaling pathway (Pathway Figure Optical Character Recognition, ))
EGFR, EIF4E, MTOR, RHEB, SKP2, TSC2 (PMC2600462__F5; Morphoproteomic Evidence of Constitutively Activated and Overexpressed mTOR Pathway in Cervical Squamous Carcinoma and High Grade Squamous Intraepithelial Lesions. (Pathway Figure Optical Character Recognition, ))
CD4, GRB2, LAT, LCK, PLCG1 (PMC2947835__F2; Membrane proximal intracellular signals at the IS versus the HIV VS (Pathway Figure Optical Character Recognition, ))
HNF1A, PAH, SLC6A15 (PMC2999475__F8; Summary of metabolomic findings in Hnf1a-null mice (Pathway Figure Optical Character Recognition, ))
BARX1, GATA3, GREM2, HAND2, PRRX1 (PMC10879340__F4; Zebrafish Studies on TGFB Signaling and Pharyngeal Arch Patterning (Pathway Figure Optical Character Recognition, ))
